superoxide dismutase activity (GO:0004784)
Homo sapiens, miEAA, GO Annotations indirect mature

microRNAs (259):
hsa-let-7a-5p, hsa-let-7b-5p, hsa-let-7c-5p, hsa-let-7d-5p, hsa-let-7e-5p, hsa-let-7f-5p, hsa-let-7g-5p, hsa-let-7i-5p, hsa-miR-106a-5p, hsa-miR-106b-5p, hsa-miR-10a-3p, hsa-miR-1179, hsa-miR-1236-5p, hsa-miR-1252-3p, hsa-miR-1252-5p, hsa-miR-125b-1-3p, hsa-miR-1263, hsa-miR-1265, hsa-miR-1283, hsa-miR-1285-5p, hsa-miR-1287-5p, hsa-miR-1302, hsa-miR-130a-5p, hsa-miR-1343-3p, hsa-miR-142-5p,
hsa-miR-144-5p, hsa-miR-145-3p, hsa-miR-146a-3p, hsa-miR-150-3p, hsa-miR-17-3p, hsa-miR-17-5p, hsa-miR-181c-3p, hsa-miR-183-3p, hsa-miR-185-5p, hsa-miR-186-3p, hsa-miR-1911-3p, hsa-miR-197-3p, hsa-miR-199a-3p, hsa-miR-199b-3p, hsa-miR-200a-5p, hsa-miR-200b-5p, hsa-miR-202-3p, hsa-miR-203a-3p, hsa-miR-204-5p, hsa-miR-206, hsa-miR-20a-5p, hsa-miR-20b-5p, hsa-miR-21-5p, hsa-miR-211-5p, hsa-miR-2116-3p,
hsa-miR-212-3p, hsa-miR-222-3p, hsa-miR-222-5p, hsa-miR-23a-3p, hsa-miR-23b-3p, hsa-miR-23c, hsa-miR-301a-5p, hsa-miR-301b-5p, hsa-miR-30a-5p, hsa-miR-30c-1-3p, hsa-miR-30c-2-3p, hsa-miR-3120-3p, hsa-miR-3121-3p, hsa-miR-3123, hsa-miR-3125, hsa-miR-3129-5p, hsa-miR-3130-3p, hsa-miR-3135b, hsa-miR-3144-3p, hsa-miR-3148, hsa-miR-3159, hsa-miR-3190-3p, hsa-miR-329-3p, hsa-miR-331-5p, hsa-miR-339-5p,
hsa-miR-340-5p, hsa-miR-342-3p, hsa-miR-3605-5p, hsa-miR-3611, hsa-miR-362-3p, hsa-miR-3646, hsa-miR-3659, hsa-miR-3671, hsa-miR-3681-5p, hsa-miR-3690, hsa-miR-376b-5p, hsa-miR-376c-5p, hsa-miR-377-3p, hsa-miR-378a-3p, hsa-miR-3914, hsa-miR-3916, hsa-miR-3941, hsa-miR-3944-5p, hsa-miR-409-5p, hsa-miR-410-3p, hsa-miR-421, hsa-miR-425-5p, hsa-miR-4254, hsa-miR-4266, hsa-miR-4272,
hsa-miR-4282, hsa-miR-4289, hsa-miR-4298, hsa-miR-4302, hsa-miR-4306, hsa-miR-4325, hsa-miR-4424, hsa-miR-4433a-3p, hsa-miR-4433b-5p, hsa-miR-4434, hsa-miR-4436b-3p, hsa-miR-4445-3p, hsa-miR-4446-5p, hsa-miR-4458, hsa-miR-4474-5p, hsa-miR-4476, hsa-miR-4482-3p, hsa-miR-4491, hsa-miR-4495, hsa-miR-4500, hsa-miR-450b-3p, hsa-miR-4516, hsa-miR-4531, hsa-miR-4632-5p, hsa-miR-4638-3p,
hsa-miR-4644, hsa-miR-4646-3p, hsa-miR-4657, hsa-miR-4662a-5p, hsa-miR-4668-5p, hsa-miR-4678, hsa-miR-4684-3p, hsa-miR-4695-3p, hsa-miR-4698, hsa-miR-4709-5p, hsa-miR-4713-3p, hsa-miR-4714-3p, hsa-miR-4738-3p, hsa-miR-4742-5p, hsa-miR-4752, hsa-miR-4755-5p, hsa-miR-4764-5p, hsa-miR-4765, hsa-miR-4780, hsa-miR-4786-3p, hsa-miR-4789-3p, hsa-miR-4793-3p, hsa-miR-4803, hsa-miR-483-3p, hsa-miR-490-5p,
hsa-miR-5006-3p, hsa-miR-500a-3p, hsa-miR-501-3p, hsa-miR-502-3p, hsa-miR-503-3p, hsa-miR-505-3p, hsa-miR-506-5p, hsa-miR-513b-5p, hsa-miR-5189-3p, hsa-miR-518a-5p, hsa-miR-5191, hsa-miR-5192, hsa-miR-519d-3p, hsa-miR-519d-5p, hsa-miR-520d-5p, hsa-miR-524-5p, hsa-miR-526b-3p, hsa-miR-527, hsa-miR-539-5p, hsa-miR-544a, hsa-miR-545-3p, hsa-miR-548aa, hsa-miR-548aj-5p, hsa-miR-548ap-3p, hsa-miR-548as-3p,
hsa-miR-548g-5p, hsa-miR-548p, hsa-miR-548t-3p, hsa-miR-548x-5p, hsa-miR-551b-5p, hsa-miR-552-3p, hsa-miR-5586-3p, hsa-miR-5590-3p, hsa-miR-5591-3p, hsa-miR-561-5p, hsa-miR-5681b, hsa-miR-5683, hsa-miR-5689, hsa-miR-5703, hsa-miR-577, hsa-miR-583, hsa-miR-593-3p, hsa-miR-603, hsa-miR-6077, hsa-miR-610, hsa-miR-6124, hsa-miR-614, hsa-miR-623, hsa-miR-633, hsa-miR-638,
hsa-miR-644a, hsa-miR-6508-5p, hsa-miR-6509-5p, hsa-miR-651-3p, hsa-miR-6515-3p, hsa-miR-670-3p, hsa-miR-671-5p, hsa-miR-6717-5p, hsa-miR-6730-5p, hsa-miR-6731-3p, hsa-miR-6731-5p, hsa-miR-6735-5p, hsa-miR-6749-3p, hsa-miR-6753-5p, hsa-miR-6757-5p, hsa-miR-6758-3p, hsa-miR-6771-3p, hsa-miR-6780b-3p, hsa-miR-6783-3p, hsa-miR-6788-5p, hsa-miR-6804-3p, hsa-miR-6816-3p, hsa-miR-6826-5p, hsa-miR-6832-3p, hsa-miR-6833-5p,
hsa-miR-6849-5p, hsa-miR-6859-5p, hsa-miR-6861-3p, hsa-miR-6861-5p, hsa-miR-6871-5p, hsa-miR-6873-5p, hsa-miR-6876-5p, hsa-miR-6878-5p, hsa-miR-6879-5p, hsa-miR-6888-5p, hsa-miR-6892-5p, hsa-miR-7-5p, hsa-miR-7159-3p, hsa-miR-7159-5p, hsa-miR-7162-3p, hsa-miR-759, hsa-miR-764, hsa-miR-769-3p, hsa-miR-7843-5p, hsa-miR-7847-3p, hsa-miR-7977, hsa-miR-8053, hsa-miR-8067, hsa-miR-8080, hsa-miR-8085,
hsa-miR-8485, hsa-miR-875-5p, hsa-miR-885-5p, hsa-miR-892c-5p, hsa-miR-9-5p, hsa-miR-93-5p, hsa-miR-936, hsa-miR-9500, hsa-miR-98-5p
